# mitral valve insufficiency

Organism: Rattus norvegicus
Source: Alliance of Genome Resources disease annotations
Evidence codes: IEA electronic annotation

Backflow of blood from the LEFT VENTRICLE into the LEFT ATRIUM due to imperfect closure of the MITRAL VALVE. This can lead to mitral valve regurgitation.

Associated genes (1):
- Map3k7 (mitogen activated protein kinase kinase kinase 7): implicated via orthology, IEA based on MAP3K7 (Hsa)

Identifier: DOID:11502
Synonyms: congenital insufficiency of mitral valve; congenital mitral insufficiency; congenital mitral malformation; congenital mitral regurgitation; mitral incompetence; mitral insufficiency
Parent terms: is a mitral valve disease
